Curated Gene Ontology annotations of one organism
Evidence codes: IPI physical interaction; ISS sequence or structural similarity

protein binding (molecular function, GO:0005515)
- Z (RING finger protein Z): enables, IPI with UniProtKB:O95786 PMID:20007272

RNA-templated viral transcription (biological process, GO:0039696)
- N (Nucleoprotein): involved in, ISS
- L (RNA-directed RNA polymerase L): involved in, ISS

negative stranded viral RNA replication (biological process, GO:0039689)
- N: involved in, ISS
- L: involved in, ISS

Organism: Mammarenavirus brazilense
